Gene list: fatigue; fatigue syndrome, chronic
Species: Homo sapiens
Database: Harmonizome dataset GAD Gene-Disease Associations
Description: disease cluster belonging to disease group unknown (Genetic Association Database)
Set type: disease
Association: gene-disease associations curated from genetic association studies
Measurement: genetic association by data aggregation from genome-wide association and other genetic association studies

Genes (13):
HTR1A HTR1E HTR2A HTR2B HTR2C HTR3A HTR3B HTR4 HTR5A HTR6 HTR7 MAOA SLC6A4
